Organism: Homo sapiens
Source: HumanCyc, ConsensusPathDB

Genes (19):
- EHHADH (enoyl-CoA hydratase and 3-hydroxyacyl CoA dehydrogenase)
- ECHS1 (enoyl-CoA hydratase, short chain 1)
- ACSL1 (acyl-CoA synthetase long chain family member 1)
- ACSL5 (acyl-CoA synthetase long chain family member 5)
- ACOX1 (acyl-CoA oxidase 1)
- ACAA1 (acetyl-CoA acyltransferase 1)
- HADHB (hydroxyacyl-CoA dehydrogenase trifunctional multienzyme complex subunit beta)
- SLC27A2 (solute carrier family 27 member 2)
- SCP2 (sterol carrier protein 2)
- ACSBG2 (acyl-CoA synthetase bubblegum family member 2)
- ACSL6 (acyl-CoA synthetase long chain family member 6)
- ACSL3 (acyl-CoA synthetase long chain family member 3)
- ACAA2 (acetyl-CoA acyltransferase 2)
- ACSBG1 (acyl-CoA synthetase bubblegum family member 1)
- ACSL4 (acyl-CoA synthetase long chain family member 4)
- ACOX2 (acyl-CoA oxidase 2)
- HSD17B4 (hydroxysteroid 17-beta dehydrogenase 4)
- HSD17B10 (hydroxysteroid 17-beta dehydrogenase 10)
- HADH (hydroxyacyl-CoA dehydrogenase)

Pathway: fatty acid β-oxidation (peroxisome)
